# MCF7 Cytosol C2 30609389

Organism: Homo sapiens
Source: Enrichr library SubCell BarCode
Set type: proteins located in a subcellular compartment
Resource: http://www.subcellbarcode.org/

Genes (76):
POTEF, EEIG1, ANKRD50, EIF3I, LNX2, GGA3, EDRF1, MIB2, CLTB, BICD1, SNX27, CLTC, PLEKHG4, TRIM2, MYH10, CEP43, FHIT, EIF4A2, PARD6B, IFT140, YTHDF3, ITPKB, SRP68, ABL1, SEPTIN10,
ASB8, URI1, TBC1D5, SRP72, AKAP13, BAG1, DEF8, PSMB6, CDC20, HMMR, RSPH1, SEC24D, AHR, VPS11, CCNJ, EIF2A, AKAP9, SNX3, VPS18, ARCN1, PDE4DIP, ANKHD1, STRN, KCTD3, MYL6,
ABCF1, ATXN2, CEP170B, GGA1, CLTA, JMY, IPPK, ZRANB1, SEC16A, TEC, GIT2, SDCCAG8, DNA2, STN1, CCNB1, SAMD15, GREB1, VPS16, KBTBD8, GGA2, FCHSD2, COPG1, KPNA3, GIGYF1, TAX1BP1,
STRN4
